# Death in childhood

Organism: Homo sapiens
Source: DisGeNET, all sources
Class: Finding

Score 0.1 to 0.3 (25):
- ABAT (4-aminobutyrate aminotransferase)
- ATP7A (ATPase copper transporting alpha)
- ERCC2 (ERCC excision repair 2, TFIIH core complex helicase subunit)
- ERCC6 (ERCC excision repair 6, chromatin remodeling factor)
- HMGCL (3-hydroxy-3-methylglutaryl-CoA lyase)
- LMNA (lamin A/C)
- NFIX (nuclear factor I X)
- OGDH (oxoglutarate dehydrogenase)
- PSAP (prosaposin)
- PEX5 (peroxisomal biogenesis factor 5)
- RAB27A (RAB27A, member RAS oncogene family)
- SCN1A (sodium voltage-gated channel alpha subunit 1)
- ABCB11 (ATP binding cassette subfamily B member 11)
- TSFM (Ts translation elongation factor, mitochondrial)
- HYOU1 (hypoxia up-regulated 1)
- RNASEH2A (ribonuclease H2 subunit A)
- SLC17A5 (solute carrier family 17 member 5)
- RARS2 (arginyl-tRNA synthetase 2, mitochondrial)
- FKRP (fukutin related protein)
- GNPTAB (N-acetylglucosamine-1-phosphate transferase subunits alpha and beta)
- SLC25A22 (solute carrier family 25 member 22)
- RNASEH2C (ribonuclease H2 subunit C)
- UBR1 (ubiquitin protein ligase E3 component n-recognin 1)
- STT3B (STT3 oligosaccharyltransferase complex catalytic subunit B)
- SCN1A-AS1 (SCN1A and SCN9A antisense RNA 1)

UMLS: C1843392
